Organism: Mus musculus
Source: Alliance of Genome Resources disease annotations
Evidence codes: IEA electronic annotation

Associated genes (5):
- Mlh1 (mutL homolog 1): implicated via orthology, IEA based on MLH1 (Hsa)
- Esr1 (estrogen receptor 1 (alpha)): implicated via orthology, IEA based on ESR1 (Hsa)
- Mthfr (methylenetetrahydrofolate reductase): implicated via orthology, IEA based on MTHFR (Hsa)
- Phb1 (prohibitin 1): implicated via orthology, IEA based on PHB1 (Hsa)
- Pten (phosphatase and tensin homolog): implicated via orthology, IEA based on PTEN (Hsa)

Disease: sporadic breast cancer
A breast carcinoma that occurs in people who do not have a family history of that cancer or an inherited change in their DNA that would increase their risk for that cancer.
Identifier: DOID:8029
Parent terms: is a breast carcinoma
